# GOBP_NEGATIVE_REGULATION_OF_NATURAL_KILLER_CELL_ACTIVATION

Organism: Mus musculus
Source: MSigDB 2026.2.Mm, GO biological process

negative regulation of natural killer cell activation

Members (12):
- Rhbdd3 (rhomboid domain containing 3)
- Pglyrp3 (peptidoglycan recognition protein 3)
- Pibf1 (progesterone immunomodulatory binding factor 1)
- Pglyrp1 (peptidoglycan recognition protein 1)
- Lilrb4a (leukocyte immunoglobulin-like receptor, subfamily B, member 4A)
- Havcr2 (hepatitis A virus cellular receptor 2)
- Clec12a (C-type lectin domain family 12, member a)
- Fgr (FGR proto-oncogene, Src family tyrosine kinase)
- Clnk (cytokine-dependent hematopoietic cell linker)
- Lgals9 (lectin, galactose binding, soluble 9)
- Pglyrp2 (peptidoglycan recognition protein 2)
- Pglyrp4 (peptidoglycan recognition protein 4)

Exact source: GO:0032815
